# proton transmembrane transport

Organism: Homo sapiens
Source: Gene Ontology annotations
Aspect: biological process
Evidence codes: IBA biological aspect of ancestor; IDA direct assay; IEA electronic annotation; IGI genetic interaction; IMP mutant phenotype; IPI physical interaction; ISS sequence or structural similarity; NAS non-traceable author statement; TAS traceable author statement

The directed movement of a proton across a membrane.

Genes annotated directly (55):
- RNASEK (ribonuclease K): involved in, IPI with ATP6AP1 PMID:26212330; NAS PMID:33065002; IBA
- FXYD7 (FXYD domain containing ion transport regulator 7): involved in, NAS PMID:24688018
- UCP3 (uncoupling protein 3): involved in, IDA PMID:11171965; TAS PMID:9196039; IEA
- FXYD6 (FXYD domain containing ion transport regulator 6): involved in, NAS PMID:24688018
- ATP5PO (ATP synthase peripheral stalk subunit OSCP): involved in, NAS PMID:17851741
- ATP5F1B (ATP synthase F1 subunit beta): involved in, IMP PMID:17510399; IEA
- SLC46A1 (solute carrier family 46 member 1): involved in, IDA PMID:17129779
- SLC36A3 (solute carrier family 36 member 3): involved in, IBA
- ATP6V1B1 (ATPase H+ transporting V1 subunit B1): involved in, IMP PMID:12414817; IMP PMID:16769747; IEA; IBA
- FXYD3 (FXYD domain containing ion transport regulator 3): involved in, NAS PMID:24688018
- SLC4A11 (solute carrier family 4 member 11): involved in, IDA PMID:15525507
- NOX5 (NADPH oxidase 5): involved in, IDA (happens during calcium-mediated signaling) PMID:11483596
- ATP6AP2 (ATPase H+ transporting accessory protein 2): involved in, NAS PMID:33065002
- ATP6V1H (ATPase H+ transporting V1 subunit H): involved in, NAS PMID:33065002; NAS PMID:9442887; IEA
- ATP6V1E2 (ATPase H+ transporting V1 subunit E2): involved in, IEA; IBA
- SLC7A11 (solute carrier family 7 member 11): involved in, IDA PMID:40280132
- ATP6V0A1 (ATPase H+ transporting V0 subunit a1): involved in, NAS PMID:33065002; IEA
- SLC36A2 (solute carrier family 36 member 2): involved in, IBA
- ATP6V0C (ATPase H+ transporting V0 subunit c): involved in, TAS PMID:1709739; NAS PMID:33065002; IEA
- SLC36A1 (solute carrier family 36 member 1): involved in, IBA; IEA
- OTOP3 (otopetrin 3): involved in, IEA; ISS; IBA
- ATP1A1 (ATPase Na+/K+ transporting subunit alpha 1): involved in, NAS PMID:24688018
- FXYD1 (FXYD domain containing ion transport regulator 1): involved in, NAS PMID:24688018
- ATP6V0A2 (ATPase H+ transporting V0 subunit a2): involved in, NAS PMID:33065002; IEA; IBA
- ATP5MF (ATP synthase membrane subunit f): involved in, NAS PMID:11959398
- ATP6V0D1 (ATPase H+ transporting V0 subunit d1): involved in, NAS PMID:11118322; IEA
- SLC9A1 (solute carrier family 9 member A1): involved in, IDA PMID:24840010; IEA
- UCP2 (uncoupling protein 2): involved in, TAS PMID:9054939
- ATP5MC1 (ATP synthase membrane subunit c locus 1): involved in, IDA PMID:37244256; IEA
- HVCN1 (hydrogen voltage gated channel 1): involved in, IDA PMID:22020278; IEA; IBA; ISS PMID:16556803
- ATP6V0E1 (ATPase H+ transporting V0 subunit e1): involved in, IGI with UniProtKB:Q3E7B6 PMID:17350184; TAS PMID:9556572; IEA; IBA
- FXYD4 (FXYD domain containing ion transport regulator 4): involved in, NAS PMID:24688018
- ATP6V1F (ATPase H+ transporting V1 subunit F): involved in, NAS PMID:33065002; NAS PMID:8581736; IEA
- ATP6AP1 (ATPase H+ transporting accessory protein 1): involved in, NAS PMID:33065002
- FXYD2 (FXYD domain containing ion transport regulator 2): involved in, NAS PMID:24688018
- OTOP1 (otopetrin 1): involved in, IDA PMID:29371428; IDA PMID:36266567; IEA; IBA
- NNT (nicotinamide nucleotide transhydrogenase): involved in, TAS PMID:10673423; IEA
- FXYD5 (FXYD domain containing ion transport regulator 5): involved in, NAS PMID:24688018
- ATP1B1 (ATPase Na+/K+ transporting subunit beta 1): involved in, NAS PMID:24688018
- ATP6V0B (ATPase H+ transporting V0 subunit b): involved in, NAS PMID:33065002; TAS PMID:9653649; IEA
- OTOP2 (otopetrin 2): involved in, IEA; ISS; IBA
- ATP6V1A (ATPase H+ transporting V1 subunit A): involved in, NAS PMID:33065002; IEA; IBA
- ATP6V0E2 (ATPase H+ transporting V0 subunit e2): involved in, IGI with UniProtKB:Q3E7B6 PMID:17350184; IEA; IBA
- ATP6V0A4 (ATPase H+ transporting V0 subunit a4): involved in, IMP PMID:10973252; NAS PMID:33065002; IEA; IBA
- TCIRG1 (T cell immune regulator 1, ATPase H+ transporting V0 subunit a3): involved in, NAS PMID:33065002; TAS PMID:8579597; IEA; IBA
- DMAC2L (distal membrane arm assembly component 2 like): involved in, NAS PMID:6143319
- TMEM175 (transmembrane protein 175): involved in, IDA PMID:35333573; IDA PMID:35750034; IDA PMID:37390818
- ATP6V1B2 (ATPase H+ transporting V1 subunit B2): involved in, TAS PMID:2145275; IEA; IBA
- ATP1A4 (ATPase Na+/K+ transporting subunit alpha 4): involved in, TAS PMID:7809153
- UCP1 (uncoupling protein 1): involved in, IDA PMID:24196960; IDA PMID:28781081; IEA
- MT-ATP6 (mitochondrially encoded ATP synthase 6): involved in, IDA PMID:37244256
- ATP6V1E1 (ATPase H+ transporting V1 subunit E1): involved in, TAS PMID:8250920; IEA; IBA
- SLC9A8 (solute carrier family 9 member A8): involved in, IDA PMID:15522866; IEA
- ATP6V1D (ATPase H+ transporting V1 subunit D): involved in, NAS PMID:33065002
- ATP6V1C1 (ATPase H+ transporting V1 subunit C1): involved in, TAS PMID:8250920; IEA

Genes annotated directly: involved in, IEA (126):
- NDUFV2 (NADH:ubiquinone oxidoreductase core subunit V2)
- MT-ND4L (mitochondrially encoded NADH 4L dehydrogenase)
- NDUFA3 (NADH:ubiquinone oxidoreductase subunit A3)
- SLC9A6 (solute carrier family 9 member A6)
- ATP5MC3 (ATP synthase membrane subunit c locus 3)
- SLC5A4 (solute carrier family 5 member 4)
- SLC25A27 (solute carrier family 25 member 27)
- NDUFB10 (NADH:ubiquinone oxidoreductase subunit B10)
- ATP5MGL (ATP synthase membrane subunit g like)
- ATP4B (ATPase H+/K+ transporting subunit beta)
- NDUFA7 (NADH:ubiquinone oxidoreductase subunit A7)
- CLCN7 (Cl-/H+ antiporter 7)
- ASIC5 (acid sensing ion channel subunit family member 5)
- STING1 (stimulator of interferon response cGAMP interactor 1)
- ATP6V1G3 (ATPase H+ transporting V1 subunit G3)
- SLC25A22 (solute carrier family 25 member 22)
- COX5A (cytochrome c oxidase subunit 5A)
- ATP6V1C2 (ATPase H+ transporting V1 subunit C2)
- SLC9C1 (solute carrier family 9 member C1)
- SLC18A1 (solute carrier family 18 member A1)
- SLC9B2 (solute carrier family 9 member B2)
- SLC26A11 (solute carrier family 26 member 11)
- ATP12A (ATPase H+/K+ transporting non-gastric alpha2 subunit)
- NDUFS5 (NADH:ubiquinone oxidoreductase subunit S5)
- NDUFB3 (NADH:ubiquinone oxidoreductase subunit B3)
- ATP5MC2 (ATP synthase membrane subunit c locus 2)
- SLC25A3 (solute carrier family 25 member 3)
- NDUFC2 (NADH:ubiquinone oxidoreductase subunit C2)
- MT-ATP8 (mitochondrially encoded ATP synthase 8)
- COX4I1 (cytochrome c oxidase subunit 4I1)
- SLC17A5 (solute carrier family 17 member 5)
- NDUFA2 (NADH:ubiquinone oxidoreductase subunit A2)
- ATP6V0D2 (ATPase H+ transporting V0 subunit d2)
- ATP5ME (ATP synthase membrane subunit e)
- SLC17A7 (solute carrier family 17 member 7)
- NDUFC1 (NADH:ubiquinone oxidoreductase subunit C1)
- COX7A1 (cytochrome c oxidase subunit 7A1)
- COX7A2L (cytochrome c oxidase subunit 7A2 like)
- NDUFV3 (NADH:ubiquinone oxidoreductase subunit V3)
- SLC25A5 (solute carrier family 25 member 5)
- SLC11A1 (solute carrier family 11 member 1)
- SLC9C2 (solute carrier family 9 member C2 (putative))
- UQCRH (ubiquinol-cytochrome c reductase hinge protein)
- SLC15A2 (solute carrier family 15 member 2)
- NDUFA10 (NADH:ubiquinone oxidoreductase subunit A10)
- ATP4A (ATPase H+/K+ transporting subunit alpha)
- UQCRC1 (ubiquinol-cytochrome c reductase core protein 1)
- NDUFB2 (NADH:ubiquinone oxidoreductase subunit B2)
- NDUFA9 (NADH:ubiquinone oxidoreductase subunit A9)
- SLC15A4 (solute carrier family 15 member 4)
- NDUFB7 (NADH:ubiquinone oxidoreductase subunit B7)
- SLC15A1 (solute carrier family 15 member 1)
- NDUFA6 (NADH:ubiquinone oxidoreductase subunit A6)
- UQCRFS1P1 (ubiquinol-cytochrome c reductase, Rieske iron-sulfur polypeptide 1 pseudogene 1)
- NDUFB9 (NADH:ubiquinone oxidoreductase subunit B9)
- MT-ND3 (mitochondrially encoded NADH dehydrogenase 3)
- SLC47A1 (solute carrier family 47 member 1)
- NDUFS8 (NADH:ubiquinone oxidoreductase core subunit S8)
- COXFA4 (cytochrome c oxidase associated subunit FA4)
- COX5B (cytochrome c oxidase subunit 5B)
- UQCRFS1 (ubiquinol-cytochrome c reductase, Rieske iron-sulfur polypeptide 1)
- MT-CO3 (mitochondrially encoded cytochrome c oxidase III)
- SLC9A7 (solute carrier family 9 member A7)
- GHITM (growth hormone inducible transmembrane protein)
- SLC25A12 (solute carrier family 25 member 12)
- SLC25A13 (solute carrier family 25 member 13)
- MT-ND6 (mitochondrially encoded NADH dehydrogenase 6)
- CTNS (cystinosin, lysosomal cystine transporter)
- NDUFA12 (NADH:ubiquinone oxidoreductase subunit A12)
- SLC16A1 (solute carrier family 16 member 1)
- NDUFV1 (NADH:ubiquinone oxidoreductase core subunit V1)
- NDUFS4 (NADH:ubiquinone oxidoreductase subunit S4)
- ATP5PD (ATP synthase peripheral stalk subunit d)
- MT-ND1 (mitochondrially encoded NADH dehydrogenase 1)
- UQCR10 (ubiquinol-cytochrome c reductase, complex III subunit X)
- SLC32A1 (solute carrier family 32 member 1)
- NDUFB1 (NADH:ubiquinone oxidoreductase subunit B1)
- ATP5PF (ATP synthase peripheral stalk subunit F6)
- NDUFB6 (NADH:ubiquinone oxidoreductase subunit B6)
- COX7B (cytochrome c oxidase subunit 7B)
- MT-CO2 (mitochondrially encoded cytochrome c oxidase II)
- ATP5PB (ATP synthase peripheral stalk-membrane subunit b)
- SLC9B1P1 (solute carrier family 9 member B1 pseudogene 1)
- NDUFA5 (NADH:ubiquinone oxidoreductase subunit A5)
- MT-CO1 (mitochondrially encoded cytochrome c oxidase I)
- ATP1A2 (ATPase Na+/K+ transporting subunit alpha 2)
- NDUFA1 (NADH:ubiquinone oxidoreductase subunit A1)
- MT-CYB (mitochondrially encoded cytochrome b)
- SLC18A3 (solute carrier family 18 member A3)
- COX8A (cytochrome c oxidase subunit 8A)
- MT-ND2 (mitochondrially encoded NADH dehydrogenase 2)
- SLC18B1 (solute carrier family 18 member B1)
- CYC1 (cytochrome c1)
- ATP6V1G1 (ATPase H+ transporting V1 subunit G1)
- SLC9B1 (solute carrier family 9 member B1)
- COX6B1 (cytochrome c oxidase subunit 6B1)
- SLC9A3 (solute carrier family 9 member A3)
- SLC11A2 (solute carrier family 11 member 2)
- SLC9A9 (solute carrier family 9 member A9)
- NDUFS1 (NADH:ubiquinone oxidoreductase core subunit S1)
- SLC25A18 (solute carrier family 25 member 18)
- ATP5F1A (ATP synthase F1 subunit alpha)
- NDUFS2 (NADH:ubiquinone oxidoreductase core subunit S2)
- SLC9A4 (solute carrier family 9 member A4)
- SLC15A3 (solute carrier family 15 member 3)
- SLC25A4 (solute carrier family 25 member 4)
- SLC9A2 (solute carrier family 9 member A2)
- SLC9D1 (solute carrier family 9 member D1)
- NDUFS3 (NADH:ubiquinone oxidoreductase core subunit S3)
- SLC17A6 (solute carrier family 17 member 6)
- NDUFS6 (NADH:ubiquinone oxidoreductase subunit S6)
- SLC2A10 (solute carrier family 2 member 10)
- SLC25A14 (solute carrier family 25 member 14)
- LETM1 (leucine zipper and EF-hand containing transmembrane protein 1)
- SLC47A2 (solute carrier family 47 member 2)
- ATP5MG (ATP synthase membrane subunit g)
- NDUFB4 (NADH:ubiquinone oxidoreductase subunit B4)
- SLC2A9 (solute carrier family 2 member 9)
- NDUFB5 (NADH:ubiquinone oxidoreductase subunit B5)
- SLC18A2 (solute carrier family 18 member A2)
- SLC25A11 (solute carrier family 25 member 11)
- ATP6V1G2 (ATPase H+ transporting V1 subunit G2)
- SLC9A5 (solute carrier family 9 member A5)
- NDUFA8 (NADH:ubiquinone oxidoreductase subunit A8)
- SURF1 (SURF1 cytochrome c oxidase assembly factor)
- NDUFB8 (NADH:ubiquinone oxidoreductase subunit B8)

Complexes and other annotated entities (15):
- CLCN7-OSTM1 chloride channel complex: involved in, IEA
- Mitochondrial respiratory chain complex I: involved in, IEA
- Mitochondrial respiratory chain complex III: involved in, IEA
- Mitochondrial respiratory chain complex IV: involved in, IEA
- Sodium:potassium-exchanging ATPase complex, FXYD1 variant: involved in, NAS PMID:24688018
- Sodium:potassium-exchanging ATPase complex, FXYD2 variant: involved in, NAS PMID:24688018
- Sodium:potassium-exchanging ATPase complex, FXYD3 variant: involved in, NAS PMID:24688018
- Sodium:potassium-exchanging ATPase complex, FXYD4 variant: involved in, NAS PMID:24688018
- Sodium:potassium-exchanging ATPase complex, FXYD5 variant: involved in, NAS PMID:24688018
- Sodium:potassium-exchanging ATPase complex, FXYD6 variant: involved in, NAS PMID:24688018
- Sodium:potassium-exchanging ATPase complex, FXYD7 variant: involved in, NAS PMID:24688018
- Vacuolar proton translocating ATPase complex, ATP6V0A1 variant: involved in, NAS PMID:33065002
- Vacuolar proton translocating ATPase complex, ATP6V0A2 variant: involved in, NAS PMID:33065002
- Vacuolar proton translocating ATPase complex, ATP6V0A3 variant: involved in, NAS PMID:33065002
- Vacuolar proton translocating ATPase complex, ATP6V0A4 variant: involved in, NAS PMID:33065002

Further genes annotated to more specific terms (4):
CLCN3, MT-ND4, MT-ND5, NDUFS7

Identifier: GO:1902600
Synonyms: hydrogen ion transmembrane transport; hydrogen transmembrane transport
Parent terms: is a monoatomic cation transmembrane transport
Child terms with annotated genes: energy coupled proton transmembrane transport, against electrochemical gradient (3); synaptic vesicle lumen acidification (17)
